# absent awl hair

Organism: Mus musculus
Source: Mouse Genome Informatics, Mammalian Phenotype annotations of single-gene genotypes

absence of truncal hairs that are straight, but are shorter than guard hairs, and contain two or more air cells in the medulla

Genes whose perturbation gives this phenotype (1):
- Cux1 (cut-like homeobox 1): Cux1<tm1Mbu>/Cux1<tm1Mbu> PMID:11544187

Identifier: MP:0006364
Parent terms: is a abnormal awl hair morphology
